Hepatitis, Alcoholic
Homo sapiens, Enrichr library DisGeNET

Set type: genes associated with a disease
Resource: https://www.disgenet.org

Genes (72):
DNMT1, TLR4, IL17A, POTEF, SMPD1, SIRT1, UBD, PNPLA3, MIR27A, CAV1, TP53, PRNP, UFSP1, MIR192, TNF, EBI3, PTX3, CCL4, ICAM1, CCL4L2, MRPL28, ACKR3, NFKB1, GORASP1, GAPDH,
SPP1, CCL4L1, TNFRSF1A, IL18R1, CCL2, CDKN2B, SUB1, CD1D, STS, ACTB, WNK1, CCL5, TLR2, DNMT3B, SYT1, CIDEC, TNFRSF12A, GC, UFM1, PRMT1, MMP7, NAIP, TRIM69, TLR3, IRF7,
NXT1, CXCL8, TICAM1, MYD88, CXCR2, APOA1, HGF, TRA2B, MT-CO2, SULT1E1, BRCA1, MIR34A, MIR483, UFC1, MIP, RELA, TLR9, CXCR4, HLA-B, DDC, NOSTRIN, CCL3
